Disease: neonatal abstinence syndrome
Species: Mus musculus
Database: Alliance of Genome Resources disease annotations
Description: A withdrawal disorder that is characterized by a group of problems that occur in a newborn who was exposed to addictive illegal or prescription drugs while in the mother's womb or postnatally following the discontinuance of drug treatment.
Identifier: DOID:9828
Synonyms: drug withdrawal syndrome in newborn; Neonatal Abstinence Syndromes; Neonatal Passive Addiction; Neonatal Passive Addictions; Neonatal Substance Withdrawal; Neonatal Substance Withdrawals
Parent terms: is a withdrawal disorder; is a syndrome; is a substance-related disorder; is a Infant, Newborn, Diseases
Evidence codes: IEA electronic annotation

Associated genes (9):
- Cyp2b10 (cytochrome P450, family 2, subfamily b, polypeptide 10): implicated via orthology, IEA based on CYP2B6 (Hsa)
- Cyp2b13 (cytochrome P450, family 2, subfamily b, polypeptide 13): implicated via orthology, IEA based on CYP2B6 (Hsa)
- Cyp2b9 (cytochrome P450, family 2, subfamily b, polypeptide 9): implicated via orthology, IEA based on CYP2B6 (Hsa)
- Comt (catechol-O-methyltransferase): implicated via orthology, IEA based on COMT (Hsa)
- Oprk1 (opioid receptor, kappa 1): implicated via orthology, IEA based on OPRK1 (Hsa)
- Cyp2b19 (cytochrome P450, family 2, subfamily b, polypeptide 19): implicated via orthology, IEA based on CYP2B6 (Hsa)
- Cyp2b23 (cytochrome P450, family 2, subfamily b, polypeptide 23): implicated via orthology, IEA based on CYP2B6 (Hsa)
- Oprm1 (opioid receptor, mu 1): implicated via orthology, IEA based on OPRM1 (Hsa)
- Pnoc (prepronociceptin): implicated via orthology, IEA based on PNOC (Hsa)
